Organism: Homo sapiens
Source: miEAA, miRTarBase mature

microRNAs (59):
hsa-miR-6516-5p, hsa-miR-345-3p, hsa-miR-625-5p, hsa-miR-4665-5p, hsa-miR-4427, hsa-miR-380-5p, hsa-miR-377-5p, hsa-miR-1275, hsa-miR-3613-3p, hsa-miR-5010-5p, hsa-miR-25-5p, hsa-miR-580-3p, hsa-miR-21-5p, hsa-miR-128-3p, hsa-miR-6504-5p, hsa-miR-6499-3p, hsa-miR-4252, hsa-miR-6870-5p, hsa-miR-371b-5p, hsa-miR-8485, hsa-miR-7111-5p, hsa-miR-658, hsa-miR-3064-5p, hsa-miR-8073, hsa-miR-892b,
hsa-miR-372-5p, hsa-miR-16-5p, hsa-miR-6086, hsa-miR-563, hsa-miR-615-3p, hsa-miR-221-5p, hsa-miR-4687-3p, hsa-miR-6825-5p, hsa-miR-610, hsa-miR-4528, hsa-miR-4793-5p, hsa-miR-5187-3p, hsa-miR-616-5p, hsa-miR-510-3p, hsa-miR-7974, hsa-miR-192-5p, hsa-miR-9-5p, hsa-miR-25-3p, hsa-miR-6852-5p, hsa-miR-4525, hsa-miR-4680-3p, hsa-miR-637, hsa-miR-106b-5p, hsa-miR-183-3p, hsa-miR-4635,
hsa-miR-3145-5p, hsa-miR-4762-3p, hsa-miR-4677-3p, hsa-miR-4723-5p, hsa-miR-455-3p, hsa-miR-494-3p, hsa-miR-508-5p, hsa-miR-373-5p, hsa-miR-5698

microRNA set: FNBP1
